Organism: Canis lupus familiaris
Source: Gene Ontology annotations
Aspect: cellular component
Evidence codes: IEA electronic annotation

Genes annotated directly (3):
- NOA1 (nitric oxide associated 1): colocalizes with, IEA
- NDUFAF5 (NADH:ubiquinone oxidoreductase complex assembly factor 5): located in, IEA
- DNAJC19 (DnaJ heat shock protein family (Hsp40) member C19): located in, IEA

GO term: matrix side of mitochondrial inner membrane
The leaflet of a mitochondrial inner membrane that faces the matrix, including any protein embedded in, attached to, or peripherally associated with it.
Identifier: GO:0099617
Parent terms: is a lumenal side of membrane; part of mitochondrial inner membrane
